# Negative Regulation of D-glucose Transmembrane Transport (GO:0010829)

Organism: Homo sapiens
Source: Enrichr library GO Biological Process 2026
Set type: genes annotated to a Gene Ontology biological process
Resource: http://www.geneontology.org/

Genes (13):
- APPL2 (adaptor protein, phosphotyrosine interacting with PH domain and leucine zipper 2)
- CTNND1 (catenin delta 1)
- DDI2 (DDI proteasomal shuttling factor 2)
- ENPP1 (ectonucleotide pyrophosphatase/phosphodiesterase 1)
- GRB10 (growth factor receptor bound protein 10)
- GSK3A (glycogen synthase kinase 3 alpha)
- IL1B (interleukin 1 beta)
- INPP5K (inositol polyphosphate-5-phosphatase K)
- LEP (leptin)
- PEA15 (proliferation and apoptosis adaptor protein 15)
- PID1 (phosphotyrosine interaction domain containing 1)
- PRKCB (protein kinase C beta)
- SELENOS (selenoprotein S)
